Organism: Rattus norvegicus
Source: miEAA, GO Annotations indirect mature

microRNAs (1):
- rno-miR-34a-5p

microRNA set: adenylate cyclase inhibitor activity (GO:0010855)
